# Acute Intermittent Porphyria

Organism: Homo sapiens
Source: PathWhiz, Enrichment Map gene sets

Genes (16):
ALAD ALAS1 BLVRA COX10 COX15 CPOX FECH FLVCR2 FTMT GUSB HMBS HMOX1 PPOX UGT2B11 UROD UROS

Identifier: PW000174
